intracellular sodium-activated potassium channel activity
Rattus norvegicus, Gene Ontology annotations

Enables the transmembrane transfer of potassium by a channel that opens in response to stimulus by a sodium ion or ions. Transport by a channel involves facilitated diffusion of a solute (by an energy-independent process) involving passage through a transmembrane aqueous pore or channel, without evidence for a carrier-mediated mechanism. Sodium activated potassium channels have distinctive properties, including a large single channel conductance, subconductance states, and a block of single channel currents at positive potentials, similar to inward rectification.

Identifier: GO:0005228
Synonyms: intracellular sodium activated potassium channel activity
Parent terms: is a potassium channel activity; is a monoatomic ion-gated channel activity; is a ligand-gated monoatomic cation channel activity
Aspect: molecular function
Evidence codes: IBA biological aspect of ancestor; IDA direct assay; IEA electronic annotation; ISO sequence orthology; TAS traceable author statement

Genes annotated directly (2):
- Kcnt1 (potassium sodium-activated channel subfamily T member 1): enables, IDA PMID:14684870; IBA; IEA; ISO
- Kcnt2 (potassium sodium-activated channel subfamily T member 2): enables, TAS PMID:14684870; IBA; ISO
